isocitrate dehydrogenase (NADP+) activity
Xenopus laevis, Gene Ontology annotations

Catalysis of the reaction: isocitrate + NADP+ = 2-oxoglutarate + CO2 + NADPH.

Identifier: GO:0004450
Synonyms: isocitrate (NADP) dehydrogenase activity; isocitrate (nicotinamide adenine dinucleotide phosphate) dehydrogenase activity; isocitrate dehydrogenase (NADP) activity; isocitrate dehydrogenase (NADP-dependent) activity; isocitrate:NADP+ oxidoreductase (decarboxylating); NADP isocitric dehydrogenase activity
Parent terms: is a isocitrate dehydrogenase [NAD(P)+] activity
Aspect: molecular function
Evidence codes: IEA electronic annotation

Genes annotated directly: enables, IEA (4):
- idh1.L (isocitrate dehydrogenase 1 (NADP+) L homeolog)
- idh1.S (isocitrate dehydrogenase 1 (NADP+) S homeolog)
- idh2.L (isocitrate dehydrogenase 2 (NADP+), mitochondrial L homeolog)
- idh2.S (isocitrate dehydrogenase 2 (NADP+), mitochondrial S homeolog)
